# dorsal aorta morphogenesis

Organism: Canis lupus familiaris
Source: Gene Ontology annotations
Aspect: biological process
Evidence codes: IEA electronic annotation

The process in which the anatomical structures of the dorsal aorta are generated and organized. The dorsal aorta is a blood vessel in a single-pass circulatory system that carries oxygenated blood from the gills to the rest of the body. In a single-pass circulatory system blood passes once through the heart to supply the body once.

Genes annotated directly: involved in, IEA (4):
- DLL4 (delta like canonical Notch ligand 4)
- ENG (endoglin)
- BMPR1A (bone morphogenetic protein receptor type 1A)
- HEY2 (hes related family bHLH transcription factor with YRPW motif 2)

Identifier: GO:0035912
Parent terms: is a aorta morphogenesis; part of dorsal aorta development
